# DNA recombinase auxiliary factor complex

Organism: Homo sapiens
Source: Gene Ontology annotations
Aspect: cellular component
Evidence codes: IBA biological aspect of ancestor

A protein complex that binds to a recombinase and incrseases its activity.

Genes annotated directly (1):
- PSMC3IP (PSMC3 interacting protein): part of, IBA

Identifier: GO:0120231
Synonyms: DNA recombinase accessory factor complex; DNA recombinase activator complex
Parent terms: is a enzyme activator complex
